Phenotype: seminiferous epithelium
Species: Danio rerio
Database: ZFIN single-gene phenotypes, by affected structure or process
Description: Epithelium that lines the seminiferous tubules.
Identifier: ZFA:0005880
Parent terms: is a anatomical entity; is a epithelium; part of seminiferous tubule
Aspect: zebrafish anatomy

Genes whose perturbation gives this phenotype (1):
- myoc (myocilin): (absent) myoc<ucl2/ucl2> (AB) ZDB-PUB-210213-9
